MAPK and NFkB signaling inhibited by Yersinia YopJ
Homo sapiens, Harmonizome dataset WikiPathways Pathways 2024

Link: https://www.wikipathways.org/pathways/WP3849.html
Set type: pathway
Association: protein-pathway associations from curated pathways
Measurement: association by literature curation

Genes (12):
- MAPK1 (mitogen-activated protein kinase 1)
- TRAF6 (TNF receptor associated factor 6)
- MAP3K1 (mitogen-activated protein kinase kinase kinase 1)
- NFKB1 (nuclear factor kappa B subunit 1)
- NFKBIA (NFKB inhibitor alpha)
- IKBKG (inhibitor of nuclear factor kappa B kinase regulatory subunit gamma)
- IKBKB (inhibitor of nuclear factor kappa B kinase subunit beta)
- MAP2K6 (mitogen-activated protein kinase kinase 6)
- CHUK (component of inhibitor of nuclear factor kappa B kinase complex)
- RAF1 (Raf-1 proto-oncogene, serine/threonine kinase)
- MAP3K14 (mitogen-activated protein kinase kinase kinase 14)
- RRAS (RAS related)
